Organism: Homo sapiens
Source: Harmonizome dataset Pathway Commons Protein-Protein Interactions
Set type: interacting protein
Association: protein-protein associations from low-throughput or high-throughput protein-protein interaction data
Measurement: association by data aggregation

Genes (858):
HABP4, PSMA2, CFL1, NUP155, YBX1, CLTC, MRPS23, PHB1, HSP90AB1, ANXA1, RPS23, GRIN2D, RYR1, RACK1, IGF1, GRIK5, MAP4, EEF2, EIF2S3, ARPC3, WEE1, TTLL12, BAG2, YES1, DOK2,
RBM12, CATSPERG, EIF5B, FN1, CSF2RB, LYN, RIPK4, HIPK1, SOS2, HSPG2, CD247, CACNA1C, PCNA, MCOLN1, RAE1, POLR2C, PGAM5, SLC3A2, DDR1, FDFT1, PHLPP1, PRKAA1, CSNK1D, ANAPC5, FEN1,
SUB1, PPARA, STAT1, STAT2, FLOT1, TBKBP1, GRIN1, NCAM1, CDK9, PIK3CD, MDH2, EMG1, ZW10, MACF1, GRIA4, CACNG2, CXCL9, MCM3, RCC1, PRKCA, CNN2, ATP5F1B, PICALM, RPL29, ACTBL2,
ACOT13, GALE, CKAP5, RPS6KA1, KIR3DL1, MKI67, MRPS6, ZMYND8, RYR3, YWHAH, VCL, CHRM5, EEF1B2, AURKB, MAPK14, DLD, MTOR, CXCL11, LRRC59, STOM, QARS, ATP2B3, RPS15, IFNGR1, PRMT1,
SF3A3, XRCC6, PIK3CG, INPP5D, RASA4B, TFAM, CAMK2D, GNA13, DNAJB1, IFNG, C1QBP, LGALS1, RAB35, CPSF7, CAND1, MRPS34, VPS28, CATSPER3, AHRR, SRSF1, KPNB1, PRDX3, AIMP2, SND1, TNIK,
YWHAB, DIAPH1, RPL4, ALDOA, FERMT3, CCNH, TUBB6, CCT4, ARPC4, IDI1, PRKAB1, SIK3, TRPM2, CASR, CCL11, TK1, PFKP, ALPK3, CNOT1, CLTB, CLNS1A, BROX, RASGRP3, NAA15, TRPV3,
TRPC6, PTPN18, ADAM17, IQGAP1, CD5, BZW2, CARD11, TRPM6, NFKB1, GTPBP4, CXCL13, AFDN, TINF2, AZI2, TFRC, CAD, ITGAV, HSPA4, CATSPER4, KIDINS220, TBXA2R, PDHB, ATP2B1, LSP1, PSMA6,
HADHA, UBE2N, GSK3A, RGS2, NRG1, COMT, FGFR4, SDC4, ERLIN2, RUVBL2, ATP2B4, TRPV5, NEK9, LIMK1, TRPV4, ERBB4, YTHDF2, CD4, OCLN, SEC23B, PTGES3, BAG6, DDX1, CNGA3, TNFRSF1A,
PRKAB2, PRMT5, NAT10, ACVR1B, MARK2, CSNK1G3, ABCF1, CD3E, DYRK1A, FYN, CAPZA1, TIAM1, ACOX3, FLNA, CD3G, PGK1, BLVRA, ARL2, STXBP3, TOP2A, TRPC1, YWHAG, ALYREF, PDHA1, PLD2,
EPHB2, GRIK1, USP39, RIGI, CSNK1E, SLK, GCNT1, CRK, CDK1, H1-5, HTR3A, TP53, NUP210, ULK3, C2CD5, HSP90AA1, TRPC4, PKMYT1, PRKAR1B, PEBP4, CACNB2, PDLIM5, GAPVD1, CSNK2B, PPP1CA,
MRPS28, H2AZ2, POLR1C, EIF4H, PTPN6, MAP3K11, PLCG2, CLIC2, AKT1, NFATC1, ACACA, SHC2, PDE4A, FGFR1, PRDX6, SEC61B, IPO5, KDM1A, STAT5B, PLK4, FZD2, SLC24A1, DDX47, GRIA2, PUF60,
RALY, MRPL13, SEC16A, LSM14A, RAB11B, FLOT2, DVL2, SPHK2, PAG1, CAMKK2, YWHAE, KCNA5, AFF4, SPTAN1, SHC3, ATP5F1C, ACTB, HLA-DRA, GDI2, RPL35, ITGB2, BMPR2, FAU, ST13, MNAT1,
TRPC5, RASA1, RAB5C, GLRX3, STIP1, GAP43, U2AF1, TGFBR1, PAFAH1B2, RPL13A, SYT6, CDK5, HTR3D, GRK2, BRD3, PSMB1, NOX5, JAK1, TRDN, EIF5, RBCK1, RPL27A, TAOK1, P2RX1, CLK1,
YWHAZ, AARS1, ADK, CACNB1, EIF3B, RAP2B, PDPK1, NEK11, ITPR1, NDUFA5, CATSPERB, RPL36, NPM1, PIK3R5, H1-0, MYL6, NQO2, TRADD, ITPR3, PSMB2, GJA1, ORAI1, LSM12, CSNK1A1, SRI,
CXCR3, SPEG, ADCK1, H3C2, GRIN2B, CATSPER2, DIMT1, IL2, LCK, CACNG4, ARHGEF1, GRIP2, ECPAS, MARCKS, LCP1, MCM6, SNRPB, TKT, PFKL, MARK3, FRS2, EPN1, TRPM7, EMD, MAP3K2,
PEBP1, PAK4, IKBKB, C5AR1, UBE2M, PTK2, JAK3, TANK, TPR, CACNA1D, RASA2, SPTBN1, FARSB, BCAR1, SMCHD1, IGF2R, TBK1, RNF31, XPO1, KIT, HSPA5, PIP4K2C, MAPRE1, ACLY, PI4KA,
GNAI2, RAF1, CYTH2, LDHA, TLN1, HNRNPK, NDUFS3, PDLIM7, PRPF4, TRAF2, AP2A2, CXCL10, HRNR, STK16, STX4, ARAF, MPP1, H1-1, BMP2K, CPNE1, GAR1, NFATC3, AAK1, SLC25A1, ESYT2,
PSMD11, RNH1, GAB3, H2AC1, HSPA1B, ABL2, ENO1, PTPA, KANK2, PKN3, TYK2, SPHK1, RPL24, CNGB3, KRT31, TRPV6, EIF2AK4, TMX1, CNGB1, CCT5, PSMA5, HDAC1, PAICS, GNAZ, KRT10,
EIF3F, NDUFV2, MYH10, PDCD10, AP2B1, TTN, KRT1, CHRM1, NRGN, DOK1, MAPK1, TRPV2, GRIN2A, SACK1A, RCC2, GRM5, PTPN11, ITPR2, RAB11A, LDHB, CRADD, UBE2L3, CHRM3, MCM2, CACYBP,
HMGA1, PPP2R1A, HNRNPU, RTCB, OLA1, SNRPA, NDUFA2, IRS1, SNAP23, PRKACA, MYL4, MCOLN2, ATF2, CORO1B, KRT18, CSNK2A1, PDIA6, TRPA1, MELK, IL2RB, DDX6, TRPC4AP, GABRG2, ACVR2B, MAPK6,
TMPO, ITGB1, CDK13, NLK, TMEM94, TPCN2, RIPK2, STAT6, MRTO4, PDCD5, TRAP1, NF1, G6PD, CATSPERD, RPS6KA3, GSTO1, MSX2, LRBA, USP15, SOS1, COPE, PRPS2, EIF6, RPS7, BRD4,
SH3BP2, AP2M1, SEPTIN2, GHRL, PRKACG, RAB7A, CSK, PRPF19, SYNCRIP, PSMD13, LEMD3, EIF4A1, PPP2CA, ILF3, PSMG2, PSMC6, FSCN1, CFLAR, SRSF3, PA2G4, PKM, DHX15, SHC1, SIK2, SRRM2,
ARF6, DAB2IP, SUPT5H, PTK2B, RAP1B, CAP1, SET, TAOK3, ACVR1, PSMG1, RTRAF, RPL6, TYR, EIF4E, HMGB2, ESYT1, KRAS, FUS, LMNB1, FGFR3, MAPT, CISH, IBTK, PRKX, MARK4,
NARS1, PSMB3, CBX3, RPL12, JAK2, SNU13, PDAP1, MAP3K3, CACNB3, ITGA5, STAT3, KRT5, MSN, ADAM28, EIF3J, AHNAK, BMPR1A, CACNA2D2, CD3D, IMPDH2, G3BP1, IGF2BP3, RYR2, PIK3C3, RPS10,
CHRM2, CCT2, SRP14, FER, COPB1, HTR3C, GNAI3, DDX18, MYL12B, RBBP4, TARS1, RPL23A, EIF2AK1, PRKDC, TERF1, AFAP1, KPNA2, TNK2, STXBP1, SNRPE, VTN, SDC2, NUP205, PIK3C2B, CPSF6,
GNAO1, FLNB, ANXA2, CDK2, TRPC7, CACNA1A, HNRNPH2, GRIN2C, RPL14, GRIA1, TRIM41, PPID, PIK3CA, RPL28, IL2RG, CELF2, SIPA1, CACNA2D3, MCOLN3, EFTUD2, ATP6V1B2, RPS16, BRAF, RPL21, HLA-DRB1,
PHLPP2, ZAP70, STAT4, TESK2, GAB1, LEMD2, KRT2, TRPC3, CDK12, GRAP, RPS25, AR, MAPK8, ACTR3, CSNK2A2, TPM3, TRPV1, CLIC5, VASP, TNFRSF14, PHGDH, WNT5A, CAPZB, SF3B1, NTRK1,
IFNAR2, ALDH1B1, ANAPC7, PELP1, MYH9, PLA2G4A, RPS26, SRC, GFPT1, RASA4, ILK, GNAI1, ITGB7, GAK, GLUD1, GART, TRPM8, FZD4, HRAS, RELA, RPA2, MAPK3, DCK, NOP58, GRIP1,
XRCC5, RPA1, COQ8A, AP2A1, GRAMD1A, RPLP2, CATSPER1, STON2, CAMK2G, SEC24C, ERBB2, PRKAR1A, GMPS, TNK1, RPS6KA2, KCNC4, NAPG, SEPTIN9, RPL7, ELAVL1, NUMB, ANP32A, H2BC12L, RPS24, IPO4,
NDUFA9, HCK, DHX30, PRKCD, FGFR2, HTR3B, TEC, KARS1, ZYX, PSMB5, MAP4K5, NCBP1, INPPL1, ACTN4, NFKBIA, RRAD, SEC22B, NHP2, RASAL2, RPN1, TUBB4B, EIF3K, PIK3C2A, ERBB3, PRKCQ,
APOBEC3C, CNGA1, SMAP2, IKBKG, DAB2, FKBP1B, GAB2, DCTPP1, UBC, PRKACB, SAR1A, RPL15, EPS15, SYK, VPS35, H2BC11, MAP2K2, TPCN1, GNA12, TRPM1, CACNB4, AURKA, SSB, SNRNP70, ATP5F1A,
MAP3K4, RAC1, MAPK9, MBP, GRIA3, CACNA1E, NCF1, VPS26A, SRSF9, NAPA, RSU1, RPL10A, BTK, PIK3CB, SCRIB, SSBP1, CABIN1, MAP4K2, TRPM3, PLCG1, RIPK1, NECAP2, STAT5A, SLC24A2, ITGA4,
HMGB1, EGFR, CORO1C, AKR1C1, RPL5, STIM1, CHAT, GABRB2, ATP2B2, PLD1, PPP2CB, CHUK, TUBA1B, YWHAQ, RB1, STMN1, HNRNPDL, EPHB4, CHRM4, ANXA7, NACA, NUCLEOLIN, QKI, PF4, EPB41,
TGM2, TTC9C, PICK1, CAMK2B, ANP32B, ATAD3B, EPHB1, SF1, GSK3B, GSTK1, RAB10, PRKD2, CDK7, RPL31, NCK2, LST1, RPS6KB2, NFATC2, GRIN3A, HNRNPF, MDN1, RPL8, PKN1, PPM1A, CACNA1B,
MARK1, MLLT1, SNRPD3, FRYL, VAPA, LASP1, LIMK2, TP73

Set: PRKCB
protein kinase C, beta. Protein kinase C (PKC) is a family of serine- and threonine-specific protein kinases that can be activated by calcium and second messenger diacylglycerol. PKC family members phosphorylate a wide variety of protein targets and are known to be involved in diverse cellular signaling pathways. PKC family members also serve as major receptors for phorbol esters, a class of tumor promoters. Each member of the PKC family has a specific expression profile and is believed to play a distinct role in cells. The protein encoded by this gene is one of the PKC family members. This protein kinase has been reported to be involved in many different cellular functions, such as B cell activation, apoptosis induction, endothelial cell proliferation, and intestinal sugar absorption. Studies in mice also suggest that this kinase may also regulate neuronal functions and correlate fear-induced conflict behavior after stress. Alternatively spliced transcript variants encoding distinct isoforms have been reported. [provided by RefSeq, Jul 2008] (NCBI Entrez Gene Database, 5579)
Link: http://www.ncbi.nlm.nih.gov/gene/5579
